Organism: Homo sapiens
Source: Harmonizome dataset Tabula Sapiens Gene-Cell Associations
Set type: cell type
Association: gene-cell type associations by differential expression of gene across cell types
Measurement: gene expression by RNA-seq

Genes (100):
- VIPR2 (vasoactive intestinal peptide receptor 2)
- CALN1 (calneuron 1)
- SLAMF1 (signaling lymphocytic activation molecule family member 1)
- ERVH48-1 (endogenous retrovirus group 48 member 1, envelope)
- ARRDC2 (arrestin domain containing 2)
- DPPA4 (developmental pluripotency associated 4)
- LEF1 (lymphoid enhancer binding factor 1)
- SATB1 (SATB homeobox 1)
- SMC4 (structural maintenance of chromosomes 4)
- TNFSF8 (TNF superfamily member 8)
- EPGN (epithelial mitogen)
- DISC1 (DISC1 scaffold protein)
- TNFSF11 (TNF superfamily member 11)
- ANKRD55 (ankyrin repeat domain 55)
- ZC3H11A (zinc finger CCCH-type containing 11A)
- ITM2A (integral membrane protein 2A)
- TTC24 (tetratricopeptide repeat domain 24)
- LAIR2 (leukocyte associated immunoglobulin like receptor 2)
- BACH2 (BACH transcriptional regulator 2)
- GRAP2 (GRB2 related adaptor protein 2)
- LMBR1 (limb development membrane protein 1)
- SLC18A2 (solute carrier family 18 member A2)
- IGFLR1 (IGF like family receptor 1)
- SCML4 (Scm polycomb group protein like 4)
- NDFIP1 (Nedd4 family interacting protein 1)
- ATG9A (autophagy related 9A)
- CAMK4 (calcium/calmodulin dependent protein kinase IV)
- RIPK2 (receptor interacting serine/threonine kinase 2)
- XKRX (XK related X-linked)
- GET4 (guided entry of tail-anchored proteins factor 4)
- MAD1L1 (mitotic arrest deficient 1 like 1)
- BHLHE23 (basic helix-loop-helix family member e23)
- TOX (thymocyte selection associated high mobility group box)
- CD3D (CD3 delta subunit of T-cell receptor complex)
- GPR142 (G protein-coupled receptor 142)
- ADORA2A (adenosine A2a receptor)
- TOX2 (TOX high mobility group box family member 2)
- MRTFB (myocardin related transcription factor B)
- LZTFL1 (leucine zipper transcription factor like 1)
- CD1B (CD1b molecule)
- BCKDHA (branched chain keto acid dehydrogenase E1 subunit alpha)
- PXYLP1 (2-phosphoxylose phosphatase 1)
- CCND3 (cyclin D3)
- ANKRD30BL (ankyrin repeat domain 30B like)
- TNIK (TRAF2 and NCK interacting kinase)
- CD3E (CD3 epsilon subunit of T-cell receptor complex)
- ZNF862 (zinc finger protein 862)
- THEM4 (thioesterase superfamily member 4)
- SVOPL (SVOP like)
- ATP6V0C (ATPase H+ transporting V0 subunit c)
- STMN3 (stathmin 3)
- PLCG1 (phospholipase C gamma 1)
- ADAM23 (ADAM metallopeptidase domain 23)
- ATP6V0E2 (ATPase H+ transporting V0 subunit e2)
- TMIGD2 (transmembrane and immunoglobulin domain containing 2)
- EFCAB8 (EF-hand calcium binding domain 8)
- DBNDD2 (dysbindin domain containing 2)
- TBC1D10C (TBC1 domain family member 10C)
- KLHL11 (kelch like family member 11)
- SUPT4H1 (SPT4 homolog, DSIF elongation factor subunit)
- THTPA (thiamine triphosphatase)
- ZNF66 (zinc finger protein 66)
- ANXA2R (annexin A2 receptor)
- DDIT4 (DNA damage inducible transcript 4)
- RTEL1 (regulator of telomere elongation helicase 1)
- EPC1 (enhancer of polycomb 1)
- JAK1 (Janus kinase 1)
- MRPL38 (mitochondrial ribosomal protein L38)
- DCK (deoxycytidine kinase)
- DPH1 (diphthamide biosynthesis 1)
- BCL2L11 (BCL2 like 11)
- SARAF (store-operated calcium entry associated regulatory factor)
- ZGPAT (zinc finger CCCH-type and G-patch domain containing)
- SLC32A1 (solute carrier family 32 member 1)
- GNG10 (G protein subunit gamma 10)
- PDE7B (phosphodiesterase 7B)
- RAB39B (RAB39B, member RAS oncogene family)
- ZNF490 (zinc finger protein 490)
- ZNF786 (zinc finger protein 786)
- IKZF1 (IKAROS family zinc finger 1)
- ABHD16A (abhydrolase domain containing 16A, phospholipase)
- PIK3IP1 (phosphoinositide-3-kinase interacting protein 1)
- SIRPG (signal regulatory protein gamma)
- SOCS1 (suppressor of cytokine signaling 1)
- MTG1 (mitochondrial ribosome associated GTPase 1)
- LRCH4 (leucine rich repeats and calponin homology domain containing 4)
- TRABD2A (TraB domain containing 2A)
- SOX4 (SRY-box transcription factor 4)
- TMC8 (transmembrane channel like 8)
- CD226 (CD226 molecule)
- TMEM243 (transmembrane protein 243)
- MATR3 (matrin 3)
- CD5 (CD5 molecule)
- NR3C1 (nuclear receptor subfamily 3 group C member 1)
- TRAT1 (T cell receptor associated transmembrane adaptor 1)
- ABCD3 (ATP binding cassette subfamily D member 3)
- DNAJC25-GNG10 (DNAJC25-GNG10 readthrough)
- ZAP70 (zeta chain of T cell receptor associated protein kinase 70)
- OXNAD1 (oxidoreductase NAD binding domain containing 1)
- SH2D1A (SH2 domain containing 1A)

Gene set: Thymus-thymocyte
thymocyte from thymus associated with CL_0000893 (Tabula Sapiens)
